# otolith formation

Organism: Mus musculus
Source: Gene Ontology annotations
Aspect: biological process
Evidence codes: IBA biological aspect of ancestor; ISS sequence or structural similarity

The process that gives rise to an otolith. This process pertains to the initial formation of a structure from unspecified parts.

Genes annotated directly (2):
- Otop1 (otopetrin 1): involved in, IBA
- Slc44a4 (solute carrier family 44, member 4): involved in, ISS

Identifier: GO:0032475
Parent terms: is a anatomical structure formation involved in morphogenesis; part of otolith morphogenesis
